Organism: Mus musculus
Source: Alliance of Genome Resources curated wild-type expression
Aspect: anatomical structure

Genes expressed here (2):
- Carmn (cardiac mesoderm enhancer-associated non-coding RNA): (TS24, knock-in reporter) PMID:34694145
- Vasn (vasorin): (TS28, RNA in situ) PMID:15247411

Further genes annotated to more specific terms (19):
Mc1r Efnb2 Actc1 Abhd2 Ccn2 Hspg2 Heyl Tpm2 Itgav Notch1 Ostf1 Acta2 Prdm6 Csrp1 Myh11 Csrp2 Ccn5 Akr1b7 Apoh

Structure: artery tunica media
Identifier: EMAPA:36294
Parent terms: is a tunica media; part of artery
Child terms with annotated genes: artery smooth muscle (19)
